ZNF804A (zinc finger protein 804A)
Homo sapiens, ChEA3 tissue library, muscle

Content: genes co-expressed with the factor in samples of this tissue

Co-expressed genes (300):
IL11, TPBG, TGFB1, CLCF1, VASN, SLC25A22, UCN2, SACK1G, ISLR, SLC52A2, TRPV4, SCARF2, TOR4A, FXYD5, DLX2, RP11-566K11.2, PIEZO1, LRRC15, TRNP1, STX1A, PRSS3, SNAI1, STATH, SPHK1, LRP11,
ALG1, FOSL1, MBOAT7, LMF2, AC018755.16, CKAP4, PCNX3, F8A2, BDKRB1, FREY1, CTU1, MFSD12, SLC38A12, XPO6, FAM180A, FOXD1, TSPO, SLC2A6, AADAC, TM9SF1, RIN1, PLOD3, IL17C, PTGER1, LRRC8A,
APC2, CLTA, TLCD3A, CANT1, MMP14, TRIM46, B3GNT9, NCLN, GPR150, AF131216.1, IMPDH1, SH3BGRL3, KLF16, ABC13-47488600E17.1, ELOVL1, PRAF2, SURF4, TLCD1, GLI2, CBARP, PGLS, SHISA5, MARVELD1, PPAN-P2RY11, ALG3,
AXL, ADAT3, B3GALT6, CHPF2, PUSL1, RP11-686D22.3, GBA1, DOLK, ASPHD1, PHLDA2, CD276, LPCAT1, CAPN5, P3H3, PRRX2, APMAP, AC005077.14, TMEM184B, FKBP10, PROZ, CARMIL2, FUCA2, MEX3D, YRDC, SLC35A2,
TGIF2P1, MTCL3, APCDD1L, FOXC2, SLC35C1, TMEM165, SEC61A1, GANAB, REEP4, NACC1, RP11-126O22.7, SLC7A1, C17orf100, METTL27, COLGALT1, KLHL17, RAB35, TRAF3, ARPC1B, RAB34, CSMD2, SYDE1, HEXB, FNDC4, FJX1,
DKK1, DNAJC5, SMPD2, AP5Z1, DGKQ, GALR2, HS3ST3A1, DDOST, ITPR3, SLC10A3, P4HB, TSPAN4, RCE1, FOXO3B, DCBLD1, MOGS, SLC1A5, NDOR1, PRDM8, TKT, TOX2, SLC17A9, TMEM185B, RGS19, TMEM214,
SLC35B2, EXT1, MINPP1, VIM, PTPN9, SHB, MYO9B, EXT2, TRIP6, PI4K2A, FURIN, CYP2S1, GNAI2, PLAUR, PYCR3, TM2D2, GP5, LRRC59, C1orf159, MMP17, METRN, PRR7, COTL1, CCDC85B, TCIRG1,
ECE1, ALG2, C11orf24, BASP1, SPATA2L, CTTN, SLC38A5, EIF2AK4, GPAA1, LRRC41, IKBKE, MGAT2, LAMP1, VANGL1, WDR1, SLC25A1P1, RPUSD1, FNDC11, SDF4, CDR2L, EMP3, PXDN, HM13, SH3BP4, CHPF,
P3H1, SLC7A11, WLS, TTYH3, DIRAS3, CALR, GAS2L1, SMAGP, TOR1A, CAMK2N2, VEGFC, LMAN2, GLB1, AMTN, ANKS6, TBL2, SLC38A10, FAM167A, TMEM115, GLMP, CREB3, IER5L, KIRREL1, ARF3, LRP10,
MYDGF, ADPGK, AP2M1, COPG1, UBE2Z, TMEM59L, SLC16A13, DYRK3, UCHL1, CACNG7, CLIP2, INTS5, RP11-178C3.8, CPT1C, LOX, RNF145, FOXL2, RPN2, KIF7, MYO10, TSKU, TMEM158, PDIA3, SNAPC2, C17orf67,
KRTAP4-12, ATP13A1, GRINA, TMEM121, RAB5C, ACLY, MYADM, AC023908.1, GALNS, SLC35G2, SLC9B2, RANGAP1, SRXN1, SLC25A43, RIPK2, ARFIP2, FBXL9P, QSOX2, ARHGDIA, TUBA1C, CARD9, GPR176, TSSK5P, SEL1L3, CLSTN1,
MTHFD1L, CCN2, SHC1, LDOC1, FSCN1, SND1, NAGLU, BMAL2, MARK2P9, TPST1, SHKBP1, YIPF3, CORO1C, H2AX, RNH1, SERPINH1, AMPD2, TPM4, PCDHGB5, RP13-685P2.7, SIGMAR1, POP1, QRFP, MARCHF4, C11orf91
